Gene list: PMC6615864-elife-46793-supp2.xlsx-Fig6Sup1E A375 Focused GW PnDC3-Unnamed 0 MASTL
Species: Homo sapiens
Database: Enrichr library Rummagene kinases
Study: PMC6615864
Set type: gene sets mined from supplementary tables of open-access papers
Resource: https://rummagene.com/

Genes (212):
ABCB1, ADAR, ADSS2, AHCYL1, AHCYL2, AHSA1, AIFM1, ALK, ANLN, ARIH1, ARNT, ASNS, ATP5PB, ATP5PO, ATRX, BAHD1, BCL2L14, BRCA1, BRCA2, CAMSAP2, CAND1, CASP8AP2, CCAR1, CCDC6, CCDC93,
CCNC, CCNE1, CCNT1, CDK12, CDK13, CFAP410, CFDP1, CHEK1, CHMP2A, CIP2A, CNBP, COX4I1, CSNK1A1, CUL1, CUL3, CYC1, DDX42, DDX6, DHX36, DHX38, DIDO1, DNAJA3, DSN1, DYRK1A, EAPP,
EEF1A1, EEF1A1P5, EIF2AK4, EIF3H, ELAC2, ELOB, EWSR1, EXOSC2, FAM117B, FAM174B, FASTKD2, FCF1, GABRA6, GAR1, GOT2, GRSF1, H2AZ1, HAPSTR1, HNRNPC, HNRNPCL1, HNRNPCL2, HNRNPCL4, HNRNPU, HSF1, HSP90AB1,
HSP90AB3P, HSPA14, HSPA4, HTATSF1, IMP4, JUNB, KEAP1, LUC7L3, MASTL, MED24, METAP1, METTL14, MFAP1, MRPL11, MRPL18, MRPL2, MRPL23, MRPL3, MRPL30, MRPL35, MRPL37, MRPL47, MRPS10, MRPS15, MRPS5,
MRPS9, MTBP, MTPAP, NARS1, NARS2, NCAPG, NCAPH, NCBP2, NCBP2L, NDUFA5, NDUFB5, NDUFB6, NEDD8, NMT1, NSD2, NUBPL, OGFR, OR5L1, OR5L2, PCNA, PDPK1, PDPK2P, PDZD8, PIK3C2A, PMPCB,
PNISR, PNN, POLG, POLRMT, PRPF39, PSMC4, PTBP1, RACK1, RB1CC1, RBX1, RFC2, RFC4, RNASEH1, RNF20, RNPS1, RPL29, RPLP1, RTEL1, RTRAF, RYBP, SAE1, SF3B3, SFSWAP, SLC25A3, SLC39A10,
SLU7, SOD2, SOX5, SPACA7, SREK1, SRRM1, SRSF10, SSB, SSU72, STIP1, SUGP1, SUGT1, SUPT20H, TBCE, TBPL1, TCERG1, TFAM, TFIP11, THAP12, TIAL1, TIMM23, TIMM23B, TIMM50, TIPIN, TMOD4,
TNPO1, TOP1, TOX4, TSPAN7, TUBGCP3, TUFM, TXN, TXNRD1, UBA2, UBA3, UBAP2L, UBE2Q1, UBTF, UQCRC2, USP37, USP39, USP9X, UTP20, UTS2B, WDR82, WEE1, WTAP, XRCC4, XRN1, YARS2,
YEATS4, ZC3H4, ZEB2, ZMPSTE24, ZNF397, ZNF880, ZNG1A, ZNG1B, ZNG1C, ZNG1E, ZNG1F, ZRANB2
